Organism: Homo sapiens
Source: Harmonizome dataset GO Molecular Function Annotations
Set type: molecular function
Association: gene-molecular function associations from curated gene annotations
Measurement: association by literature curation

Genes (20):
- TTL (tubulin tyrosine ligase)
- GCLM (glutamate-cysteine ligase modifier subunit)
- PPCS (phosphopantothenoylcysteine synthetase)
- FPGS (folylpolyglutamate synthase)
- RAG1 (recombination activating 1)
- RNF41 (ring finger protein 41)
- TTLL10 (tubulin tyrosine ligase like 10)
- UBE2M (ubiquitin conjugating enzyme E2 M)
- GCLC (glutamate-cysteine ligase catalytic subunit)
- PAICS (phosphoribosylaminoimidazole carboxylase and phosphoribosylaminoimidazolesuccinocarboxamide synthase)
- TTLL1 (TTL family tubulin polyglutamylase complex subunit L1)
- RNF8 (ring finger protein 8)
- UBA3 (ubiquitin like modifier activating enzyme 3)
- TTLL3 (tubulin tyrosine ligase like 3)
- GSS (glutathione synthetase)
- TPGS1 (tubulin polyglutamylase complex subunit 1)
- SYVN1 (synoviolin 1)
- TRIM25 (tripartite motif containing 25)
- CARNS1 (carnosine synthase 1)
- DPH6 (diphthamine biosynthesis 6)

Gene list: acid-amino acid ligase activity
Catalysis of the ligation of an acid to an amino acid via a carbon-nitrogen bond, with the concomitant hydrolysis of the diphosphate bond in ATP or a similar triphosphate. (Gene Ontology, GO_0016881)
Link: http://amigo.geneontology.org/amigo/term/GO:0016881
